# Corneal dystrophy Avellino type

Organism: Homo sapiens
Source: Enrichr library Rare Diseases GeneRIF ARCHS4 Predictions
Set type: genes associated with a disease
Resource: https://www.ncbi.nlm.nih.gov/gene/about-generif

Genes (200):
WAS, ZYX, EMILIN1, IFNGR2, LOX, APOBR, SDF4, GALNT10, FBRS, GPSM3, MYO9B, PPM1M, WDR81, LTBP2, IGF2R, HLA-A, MYOF, ADGRE5, MAP3K3, RRBP1, RRAS, PICALM, MAN2B2, ANXA11, LASP1,
ITGAX, IL17RA, VASP, IL13RA1, ZDHHC7, PLXND1, FLII, SBNO2, PIK3R5, MICAL2, HLA-B, OSCAR, TLN1, NAGLU, TYMP, SEC24D, MSN, LRRC25, TBC1D2, CD151, SUN2, CAPN2, ACTN1, LOXL2, CSK,
STAT6, MMP14, ADCY7, UBTD1, SIGLEC9, EML3, ARRB2, LGALS1, SEC61A1, SEPTIN9, FN1, ABCC1, LILRB3, ITGB5, RASA3, MVP, RAPGEF1, DNM2, NCF2, HK3, CD4, CD14, CEBPB, SH3BP5L, POFUT2,
RHOG, LRP1, C5AR1, TFE3, PLOD1, TMBIM1, CHMP4B, TNFRSF1A, RXRA, TGFBR2, TOM1, ZDHHC5, STK40, PPARD, SLC43A2, EMILIN2, MAPKAPK2, SIRPA, NDST1, OGFR, TRAM2, CKAP4, TBC1D2B, IFI30, BMP1,
EHBP1L1, GNS, RAB35, SPI1, LRP10, PLEKHO2, CTSA, PDCD1LG2, CAPNS1, CTDSP1, SLC38A10, SLC11A1, TPM4, CCR1, MMP2, MRC2, MGAT1, PLCB2, SECTM1, THEMIS2, ARHGEF2, MAN2B1, SCPEP1, NFAM1, TCIRG1,
TYK2, JDP2, METRNL, FURIN, TGOLN2, BCL3, COL5A1, CMKLR1, HMOX1, PLXNB2, CSF1R, RCN3, GAK, SERPINE1, ERGIC1, CD68, TNIP1, PPP1R18, SRXN1, RIN3, SH3BP1, FAM20C, PSAP, EFHD2, ISY1-RAB43,
CAPZB, CHPF2, UNC93B1, MYO1F, FLNA, SLC16A3, GRINA, TNS3, NIBAN2, PRKCD, LAPTM5, WDR1, GMIP, ELF4, PXN, ITGB1, ARAP1, KLF13, PACS1, SLC15A3, FMNL1, TIMP2, ENG, PACSIN2, HCK,
TNFRSF1B, PNPLA6, CTSZ, FBN1, PILRA, ALCAM, GNAI2, COTL1, GRN, TSPAN4, VSIR, ADAM9, SLC6A6, CHST11, MYH9, LAMP1, TMEM127, PTAFR, EFEMP2, NUCB1, CTSB, RAB5C, FGR, FCGRT, ADAM8
